methionine salvage II (mammalia)
Mus musculus, MouseCyc, ConsensusPathDB

Genes (3):
- Bhmt (betaine-homocysteine methyltransferase)
- Bhmt2 (betaine-homocysteine methyltransferase 2)
- Mtr (5-methyltetrahydrofolate-homocysteine methyltransferase)
